Gene list: PMC6152083 F10
Species: Homo sapiens
Database: Enrichr library PFOCR Pathways 2023
Study: PMC6152083
Set type: genes read from a pathway figure of a published paper
Resource: https://pfocr.wikipathways.org/

Genes (11):
ACAA1, ACAA1A, AQP7, CD36, CPT2, EHHADH, LPL, MMP1, MMP1A, OLR1, PPARA
